Organism: Mus musculus
Source: TFLink, small-scale evidence

Targets (2):
- Il12a (interleukin 12a): inferred by curator [TRRUST]; PMID 29087512, 21419047
- Il12b (interleukin 12b): inferred by curator [TRRUST]; PMID 29087512, 21419047

Transcription factor: Hlx (H2.0-like homeobox)
